Organism: Pseudomonas aeruginosa PAO1
Source: Gene Ontology annotations
Aspect: molecular function
Evidence codes: IBA biological aspect of ancestor; IEA electronic annotation

Genes annotated directly (1):
- PA4618 (hypothetical protein): enables, IBA

Genes annotated directly: enables, IEA (7):
- PA3534 (oxidoreductase)
- napA (nitrate reductase catalytic subunit)
- PA4692 (sulfite oxidase subunit YedY)
- PA1779 (assimilatory nitrate reductase)
- fdnG (formate dehydrogenase-O major subunit)
- narG (respiratory nitrate reductase subunit alpha)
- PA2714

GO term: molybdopterin cofactor binding
Binding to a molybdopterin cofactor (Moco), essential for the catalytic activity of some enzymes, e.g. sulfite oxidase, xanthine dehydrogenase, and aldehyde oxidase. The cofactor consists of a mononuclear molybdenum (Mo-molybdopterin) or tungsten ion (W-molybdopterin) coordinated by one or two molybdopterin ligands.
Identifier: GO:0043546
Synonyms: Moco binding
Parent terms: is a binding
